mandibuloacral dysplasia type B lipodystrophy
Caenorhabditis elegans, Alliance of Genome Resources disease annotations

A mandibuloacral dysplasia that has material basis in compound heterozygous mutation in the ZMPSTE24 gene on chromosome 1p34 and that is characterized by postnatal growth retardation, craniofacial anomalies such as mandibular hypoplasia, skeletal anomalies such as progressive osteolysis of the terminal phalanges and clavicles, and skin changes such as mottled hyperpigmentation and atrophy. The lipodystrophy is characterized by generalized loss of subcutaneous fat involving the face, trunk, and extremities.

Identifier: DOID:0081129
Synonyms: lipodystrophy type B associated with mandibuloacral dysplasia; MADB; Mandibuloacral Dysplasia with Type B Lipodystrophy
Parent terms: is a autosomal recessive disease; is a mandibuloacral dysplasia; is a lipodystrophy; is a Craniofacial Abnormalities
Evidence codes: IEA electronic annotation

Associated genes (1):
- fce-1 (CAAX prenyl protease 1 homolog): implicated via orthology, IEA based on ZMPSTE24 (Hsa)
